Phenotype: Cartilaginous ossification of larynx
Species: Homo sapiens
Database: Human Phenotype Ontology gene annotations
Description: Ossification affecting the set of cartilages of larynx.
Identifier: HP:0008747
Parent terms: is a Abnormal larynx morphology

Genes with this phenotype in their diseases (2):
- LBR (lamin B receptor): Greenberg dysplasia (OMIM:215140, 1/1)
- MGP (matrix Gla protein): Keutel syndrome (OMIM:245150)
